# Widow's peak

Organism: Homo sapiens
Source: DisGeNET, all sources
Class: Finding

Score 0.1 to 0.3 (9):
ALX3 EFNB1 FGD1 LRP2 MID1 TWIST1 ALX1 SPECC1L SLC35C1

UMLS: C1853486
